PPARD
Homo sapiens, Harmonizome dataset JASPAR Predicted Human Transcription Factor Targets 2025

peroxisome proliferator-activated receptor delta. This gene encodes a member of the peroxisome proliferator-activated receptor (PPAR) family. PPARs are nuclear hormone receptors that bind peroxisome proliferators and control the size and number of peroxisomes produced by cells. PPARs mediate a variety of biological processes, and may be involved in the development of several chronic diseases, including diabetes, obesity, atherosclerosis, and cancer. This protein is a potent inhibitor of ligand-induced transcription activity of PPAR alpha and PPAR gamma. It may function as an integrator of transcription repression and nuclear receptor signaling. The expression of this gene is found to be elevated in colorectal cancer cells. The elevated expression can be repressed by adenomatosis polyposis coli (APC), a tumor suppressor protein related to APC/beta-catenin signaling pathway. Knockout studies in mice suggested the role of this protein in myelination of the corpus callosum, lipid metabolism, and epidermal cell proliferation. Alternate splicing results in multiple transcript variants. [provided by RefSeq, Jan 2010] (NCBI Entrez Gene Database, 5467)

Link: https://ncbi.nlm.nih.gov/gene/5467
Set type: transcription factor
Association: target gene-transcription factor associations predicted using known transcription factor binding site motifs
Measurement: association by computational motif search

Genes (2500):
SYCE3, H4C15, CHMP1A, SPATA33, SLC39A13-AS1, H3C7, IL25, SLC38A1, S1PR4, GRK2, MYZAP, PRR20E, EMC10, RANBP17, DNMT3L, GALP, GNRHR, ECHS1, POLRMT, SBNO2, NLRP4, SYNGAP1, POTEB3, AGXT, TRIM6-TRIM34,
H2AC11, PLA2G4E, FCMR, GDNF, TAGLN2, ALDH6A1, COX17, CHRNG, PPP1R12C, KRTAP19-8, BAAT, N4BP1, USP37, TMEM259, SERPINC1, OR4C5, CRELD2, TINAGL1, SLC35G5, LIF, GNPDA1, C4B, C4A, PPP1R14D, TFPI,
TTLL10, TRPM2, RBM3, MESD, CAPZA2, PCDHB7, CROCC2, SNRPA, CA4, ZNF212, SCGB1A1, FGF13, SERPINB1, PM20D1, PYGO2, PLAAT4, ITGAX, JDP2, TMEM123, ACADM, LIN52, KPLCE, HOXB1, GUCA1ANB-GUCA1A, SPANXA2,
KCNH8, PNKD, AREG, PHF7, DKKL1, TTLL8, CCDC66, KRTAP16-1, UNC45B, DYNLT5, BPIFB2, HDAC6, DUSP22, IGF2, FAM110D, USHBP1, FBF1, MMAA, CCPG1, PIERCE2, APOA1, PDCD1, VDAC2, AWAT1, GOLGA2,
RIBC2, SMC1B, CEACAM19, TPRN, NRP1, ERICH4, OR11H6, TRIM49D2, OR56A5, REXO2, MINDY1, PRUNE1, CT45A8, COL1A2, SLC38A6, TRMT5, ARHGAP6, SEC22B, TSLIG3A, RASSF3, ETNPPL, LGALS3, FUT6, ZNF395, IER3,
CCDC141, CHRNA6, OR2AG1, ZNF574, PADI1, SPINT4, BRD8, TMEM8B, ZNF441, PGAP3, GOLGA6L7, CANT1, GPR151, GALNT3, ARMCX5-GPRASP2, SYNDIG1, ACKR4, GDF15, TMED7-TICAM2, RPS28, ATP5ME, NBPF10, PRSS56, PRR23D2, MRPL42,
UXT, KLHDC9, PRKD2, PAGE4, KLK13, TRPV4, PPP1R16B, TSPY10, EPHA5, EIF2AK3, KCNMB3, NANOS2, BFSP2, PGAP1, ATAT1, ERAP2, DCST2, DCST1, WFDC13, NCF4, PENK, WNK2, VNN1, GALNT5, SLC39A9,
PITPNM1, ZBED1, DHRSX, ZNG1A, SSH1, DLST, DPP8, PMF1-BGLAP, PKMYT1, KRTAP2-2, SMOX, LEPROT, SRCAP, TRIM26, OR1N2, UBAP2L, CYCS, ANKRD13A, POLR1D, OPN1MW3, DNAJB5, PSMA3, RRP7A, CCDC88B, C1QTNF4,
DYNC2I1, TXNL1, LGALS14, SYNGR4, TMEM143, CLEC4F, ATP5PO, TTI1, RPRD1B, EEF1AKMT3, SIRT7, MGAT4A, MYCN, NDUFAB1, PIWIL1, EPAS1, ZDHHC22, WBP1L, OPN1SW, SH2B3, CT45A10, PINK1, PON3, P2RX1, PCCB,
PSORS1C2, TAC3, ALG12, PRKCA, SP2, FAM234B, PIGF, LTBR, KBTBD8, SOFU1, NFYC, TINAG, IQCN, ODF1, LIPF, SLC12A5, NSFL1C, SMAD4, MFSD6L, GBA3, SMYD5, GIMAP4, SLC22A14, OLFM4, RAB13,
CYP2C9, PPFIA4, DERL1, SLC23A1, PRODH2, SLC30A4, TMEM82, TIA1, CCL23, CTNS, SHPK, CPZ, DNMT3B, TAAR5, KATNB1, RETN, PDGFC, GMNN, KYNU, PRICKLE1, MFSD2B, CCR7, BPIFB4, SSR4, SSTR4,
NXPH4, SMIM26, CYP2C19, MRPL37, MYORG, OPRM1, STX1A, PSAPL1, BBX, TSPAN32, MTCH2, CD79A, RNF4, TRIM72, ITFG2, IGFN1, ENTPD7, OR5B3, BAZ2B, TRUB1, TLX2, SLC38A3, MEIOC, PHTF1, POMGNT1,
LCN2, DYSF, KATNAL2, GOLGA6L2, TOPBP1, C1QTNF9B, ENTPD1, UBXN10, DUSP12, LGALS13, LGALS16, AKR1C1, CEACAM21, CLRN1, OR1S2, OR51F1, CPNE1, CRYAB, CABLES1, UTS2, SMIM7, MAU2, SUGP1, CSF3, MAP3K13,
NAIP, GML, GDPD4, FBXL15, FGF10, SRL, ITPR3, PTGES3L-AARSD1, PTGES3L, RUNDC1, MTMR4, ANGPTL8, ACTR6, SIRPB2, CFAP43, NDUFA7, PARVG, VPS11, CYP4F22, SMAP1, KRT36, RNF223, SLC36A2, TM9SF2, ITGB5,
HSD17B7, KRT7, SLC39A1, GOLGA6A, SYS1, SMIM22, SEPTIN12, HEATR5B, FMC1-LUC7L2, TEX261, PAPPA, TMPRSS2, MINAR1, PRPH2, POU1F1, BBIP1, PLPPR2, SPON2, TBC1D3I, MOGAT1, DCP2, AMBRA1, APOA2, FGFR4, FAM221B,
MCPH1, NEMF, TUBAL3, CAMK4, SLC38A10, PLEKHA8, OR2A4, CLIP3, CALHM3, PEX12, STK4, ENY2, SLC13A1, SLC16A9, OR10G2, MYPOP, P2RY6, BICDL2, ZNF66, FOXR1, PRR14L, MAGEB6B, RPIA, SLC25A31, ZNF579,
GNAT2, SPNS1, GKN1, YWHAQ, HNRNPCL4, KIF20A, CIMAP3, SUPT6H, SMIM29, AURKA, CSTF1, ENPP6, DHRS1, NOP9, CD5L, CYYR1, COX10, MATN4, NDUFB8, TMEM81, ITPA, ADH7, CRIPTO3, UGT1A3, UQCRB,
TYW1B, NAA15, FOXM1, TULP3, EML6, CLSTN1, GOLGA6L10, SYCP2, CFAP73, CYP27B1, LMAN2, CCDC61, PFN2, TAS2R46, SLC13A4, IL17F, WDR25, GNA14, TMEM233, SNX6, TCEAL6, SESN3, TCF21, TSLP, GPNMB,
ARMC6, CCER2, DHDH, OR8G3, TEKT5, GBP4, MMP12, SBDS, TMEM208, KLKB1, CCDC146, TBC1D3G, DUT-AS1, WDR64, DEFA4, TACR1, CD320, LCE1E, LRRC28, DAZ3, DAZ1, PCDH10, ZBBX, UGT1A9, CEP70,
ZMYND12, PPCS, HADHB, RBM7, UNC5B, ARPIN-AP3S2, CLDN19, DLK1, H1-8, OR2S2, MYOZ1, SPANXD, IGSF21, IGFL3, ERH, PDE5A, CD1E, TM2D1, MAGI1, PRKCQ, TBC1D7, SPRR1A, AASDHPPT, ZNF675, SGSH,
ARHGEF7, SUOX, ATP2B4, CARD14, TTLL3, IFNA21, PIGR, CCDC169-SOHLH2, PRKAG1, LGALS7B, MAP4K5, KRTAP2-3, MYL11, TG, ZNF606-AS1, TMEM87A, MAGEA11, VTA1, DEK, SLC25A35, PKP4, SEC14L3, SEC24C, TBPL2, TCEAL1,
STRA8, UCN, TCF7L2, CCL15, CNOT9, NT5DC1, ZNF512B, PRKG2, JTB, SLC4A2, CERS4, CARMIL1, GLRX2, GGT6, SLC4A3, EDEM2, LDB2, PINX1, MPG, MBNL2, SULT1C4, BHLHA9, PAQR4, ABCC2, DQX1,
TCTA, ZNF296, OR4F29, OR4F21, OR4F16, CYP11B1, MPP3, CARM1, MRPL36, DENND3, MAGEA2B, OGFOD2, FABP1, CELF3, IL9R, TMEM45B, OTULIN-DT, COPS4, NCOA2, LLGL1, SAP30BP, RECQL5, FANCD2, PNLIPRP1, CHAMP1,
INSL3, OR6M1, ABLIM1, OR10K2, BGN, KHNYN, RAB26, ZNF547, SHOX, FNDC1, SUCLG1, OR52K2, OR11H2, PARVB, SMPX, RBKS, GKAP1, SFT2D3, LHB, ADCK2, APPL2, PEF1, MED27, LINC02762, CEP152,
LDLR, CTNNA1, GOLGA8G, CMIP, SKAP1, THOC2, REC8, SERPINB8, MGST2, NATD1, PCDHGB1, OR10AD1, CABLES2, BHMT, ZCCHC17, SNRNP40, HINT2, MT1B, HMOX1, CYP4A22, SHKBP1, OR13C5, OR13C2, LNX1, MED12,
TMPRSS13, CPA1, KLHL35, OR5D18, CAMK1, NAT8, GRIA4, B3GLCT, LOXL2, PECR, NOTCH2NLB, FIBCD1, ZMAT5, FAM25G, ETDB, TFPT, MINK1, HOXD4, LIG4, MRPL41, KRT4, UHMK1, VPS35L, FITM2, MRRF,
RBM18, SLC36A1, SFTPA2, LARP1B, CKMT1A, CKMT1B, LDB3, FHAD1, OGFR, SHBG, MED12L, VASP, CYSLTR1, TRMT2A, MLLT6, TMOD3, AADACL3, SSH2, VWA7, MOCOS, AP3B1, COX7C, SPATA45, ATG9B, MUC7,
SLC29A3, MARK3, PRAMEF26, OR4D6, EIF3I, RMND5A, SPTSSA, SCGB1D1, ASF1A, GRK7, BMF, FAM219B, MTMR9, SPAG17, H2BC4, FAM81B, GAGE12B, ACTL6B, TIGD1, EIF4E2, UGT2B17, USF3, CDK15, FAM193B, ARHGAP29,
ATP5MC3, U2AF1L4, PSENEN, INSR, TGM6, AQP12A, NVL, FXR2, DTX3, ACTBL2, SKI, PTCD1, GJB6, ABCC1, OR5M11, CT45A7, ATP5F1B, TEX36, CATSPER2, FKBP2, NKPD1, NKX6-1, LDLRAD2, PRSS16, TCF23,
MS4A10, HIF3A, SELENOP, MDFIC, SNX31, STPG3, HIVEP2, INSL6, ZNF320, LRP12, MRPL55, ZNF491, HSPE1-MOB4, HSPE1, TDRD3, SH3RF2, CCIN, KIF4B, NOSTRIN, SWI5, MOGAT2, LAMB3, ERVMER34-1, NHSL3, SLC9C2,
METTL14, HIKESHI, TC2N, NR5A1, TNS1, SPATA1, UFM1, AKR1C4, SYNE2, SAMTOR, LDLRAD4, NUDT1, MRM2, NEB, ADAT2, PEX3, LDHB, PARP3, GPRASP2, IGFL1, PDZK1IP1, SUN2, DNAL4, STEAP3, TNS4,
TECR, GDPD3, AP1AR, FAM135A, SLAIN1, PRPS1L1, ZC3H12D, ADNP2, NTMT1, MARCO, CRHR2, ZRSR2, GCSAML, PRDM2, FLVCR1, S100A9, ZBTB12, RPP21, SPACA5, LILRA1, CDHR5, CKAP5, HAO1, USP32, EEF1B2,
DENND10, PROP1, MYO7B, MTARC2, MAPK8IP1, UQCC1, CCL28, MAST2, NTNG2, IL11RA, ROM1, APOBEC3G, RFX3, OR5I1, DIRAS1, SHPRH, AAMP, ADM, MX2, SP140, GOLGA4, KCNK16, PTPMT1, CELF1, NDUFS3,
RBM6, CIRBP, TMEM26, SPAG16, BCL2L14, UPF2, PABIR2, MUC17, RNF146, APCS, LRCOL1, TCHH, DLGAP5, SLC16A13, DPH1, OAS1, LAMA4, STAP1, ETFB, CCNE1, IFRD1, EFS, S100A7, C2CD4B, PDZRN4,
SS18, DNAJC16, CALB1, B3GNT2, IQCF5, NSA2, SNRPA1, OR2W1, PITPNC1, IL24, FA2H, CLRN2, TESK1, IGFALS, CYSLTR2, PABIR3, BPNT1, TBX5, SACM1L, GNL3, KRTAP13-2, CENATAC, GABRP, WDFY1, NFS1,
ROMO1, CNPY1, RXYLT1, CD27, OR8D2, CT47C1, GRWD1, ZNF260, ZFP1, MRPL14, HSPB7, AOC3, OR56A4, UNC13B, IL9, EHHADH, STMN2, CMTR1, GSTA3, CTSH, TYROBP, PDE4A, SLC22A12, DDTL, ATP23,
XDH, POM121, OSBPL10, ALDH1L1, ZCWPW2, PPARD, SDSL, COQ8A, ING5, H3C13, MINDY2, BUB1, DGCR2, ZNF665, NSUN6, ARL5B, SGPP1, NAXD, ZNF501, QNG1, DDI2, CNOT6, LIFR, RNF31, GABRA6,
TUSC2, CCDC185, UAP1L1, PRKRIP1, PABPC3, WDR26, QARS1, SPAG6, KCNC1, SYT1, KRCC1, SLAMF7, OBSCN, KATNA1, BDKRB1, MAGEB2, CYP11B2, UBN2, AKR7L, NAGA, ENTREP1, PPP1R35, LZTS1, MINDY4, GOLGA8B,
ZBTB1, TRNT1, CNRIP1, SPATA9, CCDC70, SYNJ1, RBBP6, GUCY2C, ACTG1, GLTPD2, COL25A1, BRD2, EFCAB13, ALDH5A1, KRABD4, DNAH9, LANCL1, S100A1, RAD51D, FNDC8, SIGLEC15, CCL27, UGT2A2, GABBR1, SLPI,
TLR10, MICOS10, OR6C68, NBPF12, AMIGO2, HBD, EYA3, GLT6D1, OR2M7, CLDN23, FSIP1, ALPP, PXDNL, CFAP44, IFI27, NBPF19, SLC14A1, RNASE8, KLK1, ELP3, PSMA4, XYLT1, OR5B21, GUCY2D, ZNF615,
NPAT, GDF3, RAB21, TLR1, TLR6, ANAPC4, SLC25A2, SFXN5, CCDC154, RNASE12, PADI2, OR9G9, UCKL1, OGDHL, DPEP3, ABCA4, DEFB121, CCDC6, ZW10, NQO1, CFLAR, FDXACB1, UROD, ISCA2, RTN4,
ZNF681, ZNF83, TPPP2, CIB2, IDH3A, GBP5, ZNF133, HSPA5, CXCR1, BAG3, MCOLN1, NOP14, GLYAT, TRIM45, MIA3, MXI1, KDM5D, DAPK2, SDCBP2, LRRFIP1, PRRT2, STAMBPL1, GPATCH11, RPS6, PRKG1,
RERG, GYS2, TAS2R40, CADM4, SYT17, HSD3B1, ZNF839, OR6A2, IRAG1, GRAMD4, EGFL7, ANO7, OR4K5, COX7A2, ADGRA1, RBBP8, RASL10B, IFT20, ASB4, CD160, CCDC86, PCDH20, APELA, IGLON5, OR8B4,
MBTPS1, KCNAB2, MIXL1, ITIH6, MRPL3, STON1-GTF2A1L, ECM2, C1RL, LIPN, RFX8, LOC107985101, NAGPA, SPMAP2L, ZNF662, NIPAL4, ZNF396, OR4S2, PDE4C, AGA-DT, SMIM24, YPEL4, FHL2, CEBPZOS, SLC19A1, PCMTD2,
RTCA, PEX6, MYF6, CLCN2, P2RX7, GOLT1A, ZKSCAN2, OIT3, NANOS3, PLK2, TMEM238L, TMEM256, HLA-DMA, SMTN, CSF2, JMY, DMGDH, C1QTNF1, GJB4, RAD9B, SAMD7, ODAM, NPY4R2, SLC9A7, MLXIPL,
RBM23, KRTAP19-7, HTR1B, ENTHD1, ZNF331, RSAD2, JAGN1, RXRA, HINT3, SRPK1, CGB7, SPANXA1, SCUBE3, LCE2A, ARHGAP11A, CCL3L3, LMTK1, ANKRD33B, EZR, GATA6, PLA2G4F, CENPI, MUC5B, EML2, SYNGR3,
BTBD17, NPC2, FBXO24, GOT2, IFNA2, SOWAHA, FAT4, GOT1L1, PGAM4, SERPINA7, KCNQ4, CCL3, STIL, UBL5, NKD2, RSL24D1, GJA8, KIAA2012, PRR30, SOX10, SSBP1, LRRC10, DOK1, PPRC1, FUNDC1,
ZNF177, MSRB2, MMRN2, CD200, MAP10, NLRP2B, ZNF512, LRRC43, F8A1, F8A2, IL10RB, CLEC19A, FAM53C, IFITM1, AGAP9, HSD17B8, ZBTB44, MEX3B, SHOX2, ABCA7, TMEM38A, FOSB, SLC2A12, CAAP1, PCID2,
VSIG8, KRTAP17-1, FKBP14, THOC7, DCUN1D1, PGLYRP4, FYCO1, APOC2, RHOD, PIMREG, CARD11, TTC23, NHSL1, RBL1, CIMIP1, OR5T1, GABARAP, INTS5, BTN2A2, SYT8, POLH, VWA2, LTB, PROX2, MARCHF10,
JOSD1, MZT2B, SLC24A5, TMEM37, NOTCH2, TMEM60, KRTAP1-4, SDF2L1, ZNF572, RRP9, EVX2, PLK5, H2AJ, TRPM5, VGLL2, METAP1, CERS6, FBXL8, GPT2, LIPE, KCNIP1, ZNF527, CENPQ, MMUT, VPS28,
LYRM7, SUPT20HL2, DSG2, PPP5C, IFNA14, CCDC42, UAP1, B3GNT7, IFNA5, RCOR3, SPPL2A, MYH8, PAFAH1B1, INPP4A, IL18, CCL1, SSMEM1, SLC15A1, TVP23B, KRTAP1-5, RASAL2, PRDM7, SLC6A17, DDX3X, VIRMA,
SYN1, SLC48A1, KRTAP9-7, TAS2R9, ADH6, CYP3A7-CYP3A51P, LAPTM5, ING1, TSHB, TBC1D10B, CCR9, TTC8, CPED1, GPR15LG, DNAJC27, TEPSIN, DOCK5, BNIP3, THOC3, OR10AC1, AKT1S1, SLC7A6, CALN1, FRMD4A, ARMCX4,
LLPH, PABPC4, ADH1C, CFAP74, IFNE, MICALL1, CD99, VPREB3, HACL2, ZNF445, CXCL5, PNPT1, PPAN-P2RY11, ARID1B, HUS1, GPR179, CCDC148, LARGE2, PRR3, ENDOU, NR2C1, B4GALT4, PRRG1, BAZ1B, KCNC4,
GAB4, GBP1, PBK, NEXN, ACD, NGF, FDXR, CRIPT, DRAXIN, SMIM33, TMEM278, SUCLG2, CCRL2, CSTB, APOE, PRSS3, TSKU, NDUFS6, LHFPL5, ATP6V0C, ABCG5, ITGAL, GOLGA8R, GOLGA8O, SLC35G3,
SNRPF, MYRFL, ABHD17C, TEN1, APOC3, CISD1, SLA2, KRT77, PLIN4, CNTD1, COA3, MIOX, NIBAN3, IFITM2, LOXHD1, SEMA4G, STK31, DDC, PSKH2, ASS1, CTTNBP2, IL18RAP, ATP5F1E, GGTLC3, NFXL1,
GTF2H2C, RIMOC1, TAF1, POLR2K, NELL2, LNPK, RASGRF1, ID1, ANGPT4, ZNG1E, ADAP2, TEFM, DEFA1B, DEFA3, DEFA1, RNF2, ZNF101, TECRL, LPCAT3, RHAG, HIP1R, CDK5, IL13RA1, OBI1, TMEM79,
FAM117A, RGL4, RPL38, CYP4F11, PSME1, MAML1, RGS22, KIF5A, SLC35D1, USH1C, IL20RB, PRAMEF11, PRAMEF4, PRCD, RNF43, BPIFA3, CHST5, RALGAPA2, TBC1D25, ATP13A4, FES, DUOX2, DUOXA2, COLEC12, CDC26,
ACTMAP, EPS8L3, TRIM23, EIF4E, COX11, STXBP4, CDC45, UFD1, A3GALT2, SCRN3, CIRSR, DEFB118, VCX3B, EPHX4, TEX44, FLVCR2, TMED3, ACOT1, MIPEP, CHRDL2, FUOM, PSMB7, TMEM139, LYSMD4, GPHN,
COX20, CDH5, USP6, OR6K2, SLC25A34, HLA-DOA, TACC1, HSPA2, IFFO1, CA5A, MPND, STAP2, ZNF85, ADAMTS13, PCOLCE, EDARADD, XTBD1, ZNF816-ZNF321P, ZNF816, NAGLU, F5, RPL39L, TBC1D31, PCDHA3, TIMM10,
OCRL, SRRM5, SCAPER, SECISBP2, TNK2, ALOX5AP, CTDNEP1, ETV7, SLC12A8, SPINDOC, SLC35A3, ODF2, COPS6, AP1S3, SDHAF4, TXNDC8, VPS39, RASSF4, ZNF605, CHFR, CASS4, PHF2, MORN2, DHX57, NR0B2,
SLC11A1, TSSK2, SF3A3, MYL10, AIF1, ATRX, ABTB2, LHX9, ABHD13, NAV1, KMO, TACR2, NSUN5, TMEM35A, PANK2, IRX6, YIPF2, TIMM29, ADGRE1, KRTAP19-5, DNAJB9, THAP5, PNPLA8, INSL4, CORO1B,
ACSM2A, SYNE3, SETMAR, HERPUD2, CCDC68, KAT7, USP17L7, MFGE8, ZBTB17, CMTM2, GAST, PACSIN1, PCDHGA3, MS4A1, TREH, ANKDD1B, SAXO6, ZBTB48, KCNK18, OR51V1, UBE2G2, SSU72L4, GTF2H4, ADCK5, TENM3,
NCAPD2, SIGLEC11, MAT2B, RFPL4B, ADPGK, SDHD, TIMM8B, HIBADH, SNCA, MOCS1, BCL2L2-PABPN1, GSDMC, OR7G1, ZBTB43, THADA, TRAPPC3, MAP7D1, DMAC2, ZNF562, OR8K5, TNKS2, PLXNB3, GJA4, KDM6A, SLC25A13,
CBLIF, RFLNB, P2RX4, COL11A1, VSIR, PLA2G12A, EDEM1, IGLL1, ZNF575, KLHL10, GNL3L, PAIP2B, LIN9, ZNF546, GASK1A, PGPEP1, VWA5B2, SCN5A, USP38, ANKRD42-DT, SCLY, SUN5, CPLX4, GNG11, AGRP,
MPPED2, MSMB, CCDC62, HSD3B7, LPIN3, VMO1, TET1, HTRA2, CSTPP1, MAGEA9, CETN3, CCL19, MAGEA12, CSAG1, TMEM179, ABI3BP, RGL3, H1-0, CNTRL, SLC47A2, CCNB3, CLEC18A, CLEC18C, OR2J1, PRKACG,
TGM2, FAM240B, MRPS6, MYL12A, RETNLB, ARHGEF12, TACC2, TCOF1, PREPL, KLC3, CITED1, OR10Q1, HASPIN, PTGR1, PLIN5, RASGRP3, TP53, OR2AG2, GLYR1, PARG, IER2, STX10, PCDHB11, ZFP3, IMMP2L,
EEPD1, CCR3, ADGRG7, LIME1, MLF2, CENPK, PPWD1, PFKFB2, ACSL1, EIF3A, BCAS1, MAST4, ZUP1, TPCN1, DRC10, SLC10A5, ZBTB42, PKHD1, MRPL19, SPINK1, TM4SF19, CEACAM5, F8, DPPA3, LIN28A,
RABEP1, TRAPPC9, MUSK, ZNF821, CDC6, OAZ3, KCNK4, WASF1, CDC40, IL23A, CIMAP1A, LRP10, TMEM205, SLC7A11, LINC02610, GALC, TMCO6, AGBL2, GGT5, MFSD2A, C1GALT1C1L, SLC7A4, NOPCHAP1, OR1E1, TLR9,
LRP5, GOLGA6D, GOLGA6B, ZBTB45, IRAG2, SUGT1, CIMIP3, LNX2, OR1A1, PYROXD1, SPEM1, INMT, NUP188, C3AR1, PPM1B, EXOSC2, SLC2A6, RAB3GAP2, DCAF10, F9, TMEM50B, CARD19, VWA3B, SLC22A7, TSC1,
TBCEL, LINC02854, VCX, MYO16, TMEM67, NSG2, CABP7, RAD21, OR2C3, RNF185, CLIC3, OR52B2, RAMACL, ABCC10, CASP9, SIGLECL1, NR3C1, MRPS11, MRPL46, FLT3LG, TFDP2, BLOC1S5, SMURF1, TRMT11, VPS72,
KRTAP10-2, IRAK1BP1, POLR2H, RD3L, RARRES1, PPOX, CDRT15L2, PLCB2, LONP2, FAM162A, PHKG1, MAGED4B, LCE4A, ARID4B, ANKMY2, NEUROD6, CAP1, SMCO1, KRT40, LIAT1, FAM204A, DEFB107B, SARS1, RIPOR1, APLP2,
ARAF, KLK12, SLC39A5, OR2T27, LRRC59, SPATC1, MIX23, FFAR2, SERPINE2, NAT14, JPH2, ZNF883, SEC16B, BATF, LGALS9C, NRXN3, OAZ2, KCNF1, ZNF865, SLC35G2, MYDGF, TAS2R3, ATP7B, PALD1, SCP2D1,
SHISA5, ABCA13, MPZ, NPIPB8, LRRC38, TM4SF4, TMCC3, CDK2AP2, GIMAP1-GIMAP5, RTN1, MMAB, MVK, OR6T1, OR4C6, LDHD, TARBP2, GGCT, THBS2, DPEP2, TAS2R31, SLC28A1, E2F8, PRSS50, VAMP1, PROC,
PLET1, UBE2W, HTR1F, ASPRV1, CPNE2, CAB39L, PTMS, BCAM, BDH1, TRAPPC11, RWDD4, CHCHD5, ATF7IP2, SPATA31D4, SPATA31D3, SPATA31D1, SEL1L2, GTF2F1, FIGN, CPE, PODN, CA9, CSRP2, LTB4R2, FUT3,
INSYN1, MRPL16, MTPAP, KRT84, TAGLN, EPPK1, SLC9C1, SRP19, LHX6, KNOP1, SERF2, NAT16, ARIH1, RMND1, DCPH1, PIP5KL1, TBC1D21, CD37, CLYBL, CCDC85B, DTYMK, ADAMTS12, MAP2K1, TIPIN, ZSCAN2,
EYA1, SLC26A9, HDAC8, GRAP2, TMEM219, ATP4B, SAXO2, EFL1, MNT, MUC3B, ZFY, RERE, NPPC, HPCA, GSTA1, ZNF280D, NEUROG3, OR10J5, MYH4, OR51I1, CAMK1D, PNLIPRP2, ANKRD45, COL16A1, WEE1,
TMIGD2, IMMP1L, ZFHX3, TSNAXIP1, RANBP10, SLC1A1, APOBEC3D, ARRDC3, DPYSL3, MPZL1, ASF1B, ETF1, USP1, DPM3, IFNA6, SMARCA5, FMO4, TRAPPC8, RBM15, SCN4A, ABHD12B, OVOL1, CRYGN, SYT12, NCK2,
ALG1, SLC9B2, LRTM2, MTMR1, GTPBP8, CENPO, PTRHD1, UBE2D3, MAGEB6, THSD8, TNFRSF10C, SERPINA3, TMC8, ADIPOR2, GPER1, MSTN, ZNF577, CPNE6, TRIM49, RBM39, FSCN1, TGFBR3L, TMPRSS7, PLEKHA3, LMTK2,
LAYN, KRT5, MUL1, NMT2, S100A4, S100A3, JAK3, CEACAM16, TDRD12, KLF1, ZNFX1, TSPEAR, SPATA6L, SCGN, BDP1, DEFB109B, TTR, FCHSD1, OSR1, ZNF609, LAS1L, CDH20, ZMYND11, KLK10, STIMATE,
STIMATE-MUSTN1, ANKK1, SNRPN, NHP2, AACS, FAM185A, TSPAN10, SH3TC1, PNMA8C, ASB17, SAXO4, LCE1A, PLEKHN1, LEFTY1, TRIM75, MYH2, SLC39A2, TMEM89, GAR1, ADD3, TMOD1, BSCL2, ASIC3, LOC102724023, TMED5,
PRSS58, CYP4B1, GUCA1C, OR2T34, MRPL11, CWC27, WARS2, STK16, KRTAP3-3, KIF26A, IFT172, DCAF7, LEPROTL1, NUP54, DLL1, IL5RA, ELP2, SLC39A6, BLVRB, PPFIA3, DCDC2B, FFAR4, SGCB, PRTFDC1, OR4C12,
ZNF837, RPS5, UGT1A7, CD7, GDPGP1, LTV1, LHCGR, ENOPH1, HNRNPDL, SPEGNB, OR4L1, PPY, CHRM1, SLK, LCE1B, GPR146, IQGAP2, P2RY2, WNT2B, PARM1, SLC18A2, EBLN2, LMAN1, OR2T4, RAD51AP1,
FERRY3, FLAD1, NEK6, IREB2, KLHL34, SLFN12, CFAP65, CRISP1, PLEKHH3, FAM234A, ERCC5, NRL, RPL37, GLIS3, SMIM36, REEP4, TOP1MT, STOX2, SLC2A11, MKS1, PMS2, AIMP2, KIRREL2, RAB33B, MAGEA3,
STRADB, KIF1C, KRTAP12-4, MAGEB1, PHF8, KRTAP4-6, ARID3C, CAPN11, FMNL1, MT1H, CD300LF, SLC25A22, ELMO2, ATP5PB, SLC34A1, ZNF710, SLC6A7, KLHL8, ZNF843, SLC51B, PMPCB, TLL1, EIF5AL1, NFATC3, BTN3A1,
FGL2, CNTNAP1, DND1, FSHR, RAD18, ZCCHC3, IFNA17, RCCD1, GRIN2C, TCN1, UPF3A, HRNR, OR2J3, DHX29, MTREX, FBXO42, SZRD1, OR4A5, UGT1A4, PEG10, NME4, CFH, DTX4, EFR3A, TNPO2,
QSOX1, SEC63, NRN1, NYNRIN, POM121C, NIPA1, MRPS30, RLIG1, RSPH9, POF1B, ADPRH, ATM, RBMX, WDFY2, FAM90A1, TNFRSF11B, GREP1, GFM2, FAM9A, AKAP14, MYH15, SYN3, HGFAC, WNT1, ZEB2,
SUMO2, IRF7, ATP8A1, SVOPL, PTPRD, PTPRG, NDUFS1, RHOXF1, OR2T5, PARP11, DRD5, ATL1, USP50, GGNBP2, METTL6, SYNPO2, MYH9, TOR4A, PRCC, FBXO40, CKMT2, CCL5, MRPL39, AVIL, PRDM13,
SLC35G4, ACCSL, IDH3G, RGS21, WRAP53, SAFB, EMC4, WFS1, UCN2, APOC1, TOPORS, CALML6, UTP11, PTBP3, ITGB1, SERPINB9, OR8D1, CCNT1, OPTC, SPHKAP, GPR107, RBBP9, SALL4, SPRYD7, TFB1M,
TASOR2, RPL34, SGCD, ABCB11, ERCC8, NDUFAF2, ABCA9, TRIM21, MRPS31, HLA-DRB3, RCAN2, RNF212B, KCMF1, CD180, BET1, PALLD, MYOZ3, RASD2, ITGA2B, OR13J1, HERC3, PYURF, PIGY, AP3S2, DNPEP,
CYP19A1, TFAP4, OSER1, ATP5MC2, BCOR, KLRG1, BRIP1, VMA22, ZNF33A, MELTF, OR4E1, ZNF516, CIZ1, PDGFRA, SDF2, FABP6, SDC4, BCR, MFF, KTN1, PIGW, ZDHHC6, AGGF1, THYN1, ARSJ,
OLFML2A, GALNT10, MAN2B2, OGG1, AIFM2, CDK12, PSMD13, SIRT3, PARP14, RNF138, NAPSA, NME1-NME2, VDAC3, DENND2C, UVSSA, ZNF185, NOTUM, ENTPD5, BBOF1, BCHE, CLIC4, MOG, PCSK4, RTP2, OR56A1,
ZNF726, ACADS, SHTN1, CYP8B1, MUC22, INSC, ANKRD60, NOX1, PTP4A1, AGXT2, LRRTM4, CENPE, TWF1, TOP3B, CALM3, LCN12, LGALS4, CBR4, ALDH3B2, USP48, ZFHX4, RBP7, GHRH, CA2, MAFF,
PUF60, DEFB104B, ALPL, CHEK2, SLC22A25, OPN1LW, SLC22A17, KIFBP, WASHC2A, ARMCX1, ALG1L2, CEP83, TMEM217, TMEM217B, ZNF724, NADK2, RNASE4, IGDCC4, BRAT1, FKBP11, ZDHHC13, NUDT16, TSPAN31, PGM2L1, TUFT1,
COMTD1, C1D, ST6GALNAC5, MS4A12, FRMD1, ENKD1, RAB17, POU6F1, HAT1, GRK4, DNAJB11, ATP5MF, ATP5MF-PTCD1, ZSCAN5B, FAM199X, SCG3, DYNLT4, DUS2, UBOX5, FASTKD5, PASD1, NCAM1, ZNF782, HSDL2, ELOF1,
PRDM9, ST14, AQP12B, TTC22, RPS19BP1, HECTD3, DNTTIP1, CXCR4, SF3B5, HOXD8, PARP16, MAOB, CSKMT, SEMA4C, ZNF592, ZNF197, TNFAIP1, HPX, SOX9, NADK, LRRN4, DEFB4B, LAIR1, POTEI, OXR1,
KRT23, ZMYND15, VCF1, CD200R1L, SPATA17, DCX, CRACR2A, BDH2, TOP2A, SAXO3, SPATS2L, MYH16, WDR17, PTGR2, TTC39A, TIAL1, MKNK1, MOB3C, MFSD8, USP43, NDRG4, EGFL6, LRRC66, IFI30, PPM1D,
ATP5MGL, LCK, WDR72, GPLD1, KIAA1143, KIF15, GRIFIN, UGT1A10, KDM4E, DNAH2, MIS18BP1, ANKS6, CCNP, LSM14A, DSN1, C5AR1, MANBAL, ICAM5, GPC3, C1QTNF2, AHRR, PSMD9, METAP2, LGR6, PGM3,
ASNS, ZBED5, SPANXN1, SPANXB1, CRHBP, PRG2, CDK5RAP1, SH2D1B, SLC2A9, AKR7A3, YWHAE, UROC1, LY6G5C, SCYGR1, DHX16, SIX6, CMYA5, RRAS, HOOK3, RAB5C, MBD5, PPARGC1B, BPIFA2, MRPL15, PUM3,
ZFPM1, SCAMP1, SLC2A13, NOTCH3, ECHDC2, CST5, COL8A1, NBPF11, ADM5, DIS3L, HAS3, SMOC1, ZNF517, HOXB13, ZNF474, ZNF475, ART3, SSTR5, NUDCD1, TIGD2, FAM13A, BNC1, ATG101, HTN1, ZNF761,
GPN3, OTOP3, HBZ, NDUFA9, AKAP3, OSBP2, NT5C, TCAP, PPP1R27, RBX1, DNAJC5, APOBEC3F, CWF19L2, SLC30A3, DNAJC5G, SLC24A4, LRRC53, LIX1, CPA6, TAS2R19, NIPAL2, CNTN4, AMIGO3, NRTN, ACY3
